Organism: Mus musculus
Source: Enrichr library ESCAPE
Set type: gene sets from embryonic stem cell studies: binding targets, perturbation responses, interactions and screen hits
Resource: http://www.maayanlab.net/ESCAPE/

Up-regulated or higher (343):
Slc22a30, Ihh, 4930421J07Rik, Igh-V3660, Parvb, Obox6, 9530019H20Rik, Gata5, GM1354, Cfap65, Trpt1, 4930439D14Rik, Tmt1b, Alpk1, Cfap119, Npb, Hmga2-ps1, Sox30, Igfbp5, Ddn, Galnt6, Nr2f1os, LOC665635, Tnc, Thbd,
Celf3, Lax1, 5730409E04Rik, Tmcc3, Col24a1, Slc18a3, Apol9a, Sorbs3, Hand1, Acot5, Casp12, Loxl4, C78900, Txndc2, Mir503hg, Cfh, Tg, Macc1, Insl3, Jsrp1, A630044M17Rik, 4632433K11Rik, 4930518P08Rik, Gdf5, Cmbl,
Dapl1, Dennd5b, A730036I17Rik, USP-PS, D930007N19Rik, Fxyd1, Armc3, Gm5590, EG625445, Or52n4b, Kcnma1, Ifna13, Nfix, Styk1, Or10aa1, Taar8b, D430020J02Rik, Ren1, Mfsd12, Serpina3n, Pdzd2, Disc1, Rnf112, Pcdha3, Gm973,
Lhx3, Rfpl4b, C230024C17Rik, Treml2, Matn2, Adamts1, Gm5606, Wnt10b, C1qtnf2, Ngp, 1700108N06Rik, Gp5, Fgf22, 2700054A10Rik, Flt3l, Gzmn, Defa5, H2-M10.1, Nudt16l2, Adcy10, Plxnd1, Znrf4, 4930484I04Rik, Ikzf1, Ppp1r36,
Pianp, EST974366, Pglyrp2, Adamts14, Cldn34b4, Or7g18, Ly6c1, Tmprss2, C1qtnf5, Sema5a, Gpr142, 1700016P03Rik, Ttll8, 4930458A03Rik, Rps19-ps13, Tmem140, Slc22a28, 2010010A06Rik, Arhgap25, 3830403N18Rik, Xlr5c, Tinagl1, A930006K02Rik, Nxf7, Plcd4,
Itga1, Mptx1, Doc2b, Hoxd1, AV226208, Slc23a4, Hoxc11, Dlx1as, C130040N14Rik, BC106175, 4831410D14, Anapc2, Sash3, Tac2, Vgf, Smim24, Ccl7, Fcrlb, Gsk3a, 4930546K05Rik, Art4, Runx2, Hoxa6, Far2, Svet1,
4933435F18Rik, Foxf2, Dio3, Evx1os, Stxbp5l, Fhad1, Obscn, Ush1c, Gm7244, Or1n1, A330087D11Rik, Chl1, Mapre3, Ifi44, Pabpc6, Batf2, Hoxc9, Tgfb2, Vwa5b1, Etohi8, Dnah17, Wnt7a, Gm13344, Cacna1c, Ptx3,
Chct1, Or10d5, Cacna2d2, Spo11, Blk, A730056A06Rik, Slitrk3, Mtarc1, Lypd1, Prrt3, Dlx6os1, 4933406C10Rik, 4933405D12Rik, Defb10, C230012O17Rik, Slc28a2, Hoxc10, Lamp5, Lipf, 2310065F04Rik, Mogat2, Pnpla5, Ly6d, Tex18, Cyp3a11,
Zmynd10, 1700030M09Rik, Lrrtm2, Defb28, Pax2, Chrdl2, Cdh26, Krt73, Itpr2, Gata4, Pabpn1l, Cpeb1, Tmed6, Shbg, Or4m1, Mlc1, Myh8, BC016579, Chad, Pramel7, Golt1a, 4930570D08Rik, Dux, 1500002C15Rik, 2210016H18Rik,
Ermn, EG328082, Erg, 1810012K08Rik, A830058I18Rik, Ctla2a, Gzmg, Styxl1, Ifnk, Myo3a, Magea13, Or4p8, Ssty2, Cacng8, Hnmt, Pom121l2, Hoxa9, Nr1i2, Nme5, C81272, RP23-336F11.32, Otud6a, Gm1604a, D8Ertd294e, Or10al2,
Or1j13, Gabrd, Or51i2, 1810053B23Rik, Dlg2, Ackr2, Sbk3, 5430401F13Rik, Rfx8, Gpx2-ps1, Lman1l, Ssxb1, Bhlhe41, Angptl3, Sh3rf2, Nutm2, Ankrd52, 4930405J17Rik, Spag6, 4930532I03Rik, 4930502E09Rik, Flacc1, Hc, Rassf8, Ropn1,
Hepacam, Asb9, Reg3b, Abcd2, E030042N06Rik, B230206L02Rik, D1Ertd75e, Pvalb, Mlh3, Cd163, Foxc2, Kcna5, Or1e1, Tas1r2, Il24, Sostdc1, Spink7, Cfap100, Pi16, Ccer2, S100b, Nr1h4, Slc27a6, 2900026A02Rik, Prdm11,
S100a7a, Aoc3, Nog, Dlgap2, Ccl2, Vmn1r46, Slc6a11, Tcp10c, Shank2, Ccdc154, C87161, 4930563F08Rik, Cnrip1, Ripor2, 1110008E08Rik, Zfp583, Rnf133, Btnl9, Htr1f, Drc2, A030001D20Rik, D730045A05Rik, Esrrb, Lilrb4a, Emx1,
Clcn5, Vpreb1b, Taar7f, Pou3f2, Tbc1d21, GM1867, 4931406H21Rik, Clec2l, Tcp10a, EG627902, C1qtnf1, 9430099N05Rik, Dsg1a, GM1592, 1600010M07Rik, Ism1, Galnt13, Slc8a1

Down-regulated or lower (300):
0610039H22Rik, 1700016G22Rik, 1700018M17Rik, 1700022F17Rik, 1700049E17Rik1, 1700072H12Rik, 1700093J21Rik, 1700101G07RIK, 1700121N20Rik, 1700126G02Rik, 2210039B01Rik, 2310003L06Rik, 2310016D03Rik, 3222401L13Rik, 4731417B20Rik, 4732465J04Rik, 4833432E10Rik, 4930412M03Rik, 4930426D05Rik, 4930432E11Rik, 4930449E01Rik, 4930483J18Rik, 4930519F16Rik, 4930529C04Rik, 4930533B18Rik,
4930535I16Rik, 4930590L20Rik, 4932429P19Rik, 4933405L10Rik, 4933413J09Rik, 6030407O03Rik, 7630403G23Rik, 8430426J06Rik, 9430091E24Rik, 9530091C08Rik, 9630045H20Rik, A130004G07RIK, A130015J22Rik, A130038J17Rik, A230107N01Rik, A530065N20Rik, A630010A05Rik, A630072L19Rik, A730061H03Rik, A730081D07Rik, A730089K16Rik, Abca13, Acss3, Adamts17, Adamts5,
Adh1, Ago4, Airn, Arhgap33os, Arpp21, Asz1, Atf7, Atoh1, Atp2b2, AW011738, AY761184, Azgp1, B930099G20, Barx1, BC043934, C230040D14, C230088H06Rik, C630004L07Rik, C76336, C77614, C81436, Casr, Ccdc70, Cd19, Cd209b,
Cdk15, Ceacam5, Ces5a, Cfap251, Chrna5, Clca1, Clcc1, Clec4a3, Cmtm2b, Cntn5, Col5a2, Cpne6, Crisp1, Cryaa, Cts6, Cux2, Cym, Cyp2a4, Cypt12, D13Ertd42e, D730003K21Rik, D830013H23Rik, D830016K09Rik, D830030K20Rik, Daam2,
Decr1, Defa-rs10, Defb13, Dlx5, Dmrta2, Dnah7a, Dnajb13, Drc5, Drd5, Duoxa2, E130201H02Rik, E330010L02Rik, EG619965, Elf4, Esrrg, Fam219aos, Fam90a1b, Fan1, Fancd2, Fat3, Fat4, Fbxw16, Fga, Fut2, Gcm2,
Gls, Gm10010, Gm10488, Gm12680, Gm12866, Gm16434, Gm2093, Gm725, Gm8149, Gm8978, Gpr119, Gpr171, Gsdma2, Gtf2a1l, H1f3, H2bc18, Hfe, Hgd, Hhipl1, Hrtfm1, Hsd17b3, Htra4, Ido1, Ifih1, Ifna6,
Ifnb1, Igkv4-68, Igkv4-77, Igkv4-86, Igkv4-92, Igsf5, Inpp4b, Irs4, Kcnc2, Kcne3, Kcnq1, Kcns2, Kl, Klhl29, Kng2, Krt1c, Krt35, Krt75, KRTAP16-6, Krtap19-3, Krtap21-1, Krtap31-1, Lce1i, Lhx4, LOC330599,
LOC433503, LOC665918, LOC676070, Loxhd1, Lrfn2, Lrrc10, Lyrm1, Maf, Map3k8, Mcc, Mcoln3, Mir9-2hg, Mpz, Mrpl24, Ms4a7, Mug1, Myadml2, Mymk, Myoc, Mzt1, Nfe2, Nhs, Nkx1-1, Nlrp1c-ps, Olfml2a,
Oprk1, Oprm1, Or10a5, Or12e10, Or13a20, Or13a27, Or14j6, Or1f19, Or1i2, Or1n1b, Or4g16, Or4q3, Or52n3, Or52n5, Or5p80, Or6c216, Or6c217, Or8b38, Or8d1b, Or8g26, Or8g32, Or8g34, Or9a2, Otop2, Pax7,
Pcdhb21, Pdzrn4, Pklr, Pla2g3, Pla2g4c, Plaat5, Plppr4, Plxdc2, Ppara, Ppfia2, Pramel48, Pramel52-ps, Prss47, Ptpn20, Ptpn5, Ptpre, Rad51ap2, Rbm41, Rfpl4, Rpl10a-ps2, Rptn, Samt4, Scgb1c1, Scnn1g, Serpina1c,
Serpinb6b, Sap130, Sgca, Slc25a53, Slc35f1, Slc39a12, Slc5a4a, Slc6a4, Slc6a5, Slc7a10, Slco1a5, Snhg14, Sobp, Sofu1, Sorbs2os, Spaca7, Speer4b, Speer4c1, Spink5, Srpra, St3gal6, Stac, Sult2a2, Tas2r110, Tbx22,
Tbx4, Them7, Tmem243, Tmem52, Tmem74, Tnfaip8l3, Tnfsf13os, Trim43b, Trim50, Trpm3, Tspan2os, Ube2dnl1, Ugt2b38, Ulbp3, Vmn1r222, Vmn1r227, Vmn1r23, Vmn1r33, Vmn1r5, Vmn2r123, Wfdc17, Xkr6, Zfp697, Zfp820, Zpbp

Set: SMAD4-19796622
Study: PMID:19796622
